Set: Sudan ebolavirus - Nakisamata major nucleoprotein (gene: NP)
Species: Homo sapiens
Database: Enrichr library Virus-Host PPI P-HIPSTer 2020
Set type: human proteins that interact, or are predicted to interact, with a virus or viral protein
Resource: http://phipster.org/

Genes (25):
ANXA11, APC, ARHGEF4, ATM, BAG3, CLTC, CTNNB1, EP300, GRB2, HSPA4, MSN, PAICS, RPL7A, SFN, SRC, STAT1, STAT3, TRIM28, VARS1, YWHAB, YWHAE, YWHAG, YWHAH, YWHAQ, YWHAZ
